GO term: thalamus development
Species: Bos taurus
Database: Gene Ontology annotations
Description: The process in which the thalamus changes over time, from its initial formation to its mature state.
Identifier: GO:0021794
Parent terms: is a animal gross anatomical part developmental process; part of diencephalon development
Aspect: biological process
Evidence codes: IEA electronic annotation

Genes annotated directly (3):
- CNTNAP2 (contactin associated protein 2): involved in, IEA
- FOXB1 (forkhead box B1): involved in, IEA
- UQCRQ (ubiquinol-cytochrome c reductase complex III subunit VII): involved in, IEA
